Organism: Homo sapiens
Source: Probes & Drugs

Targets (4):
- NPC1 (NPC intracellular cholesterol transporter 1): biochemical pActivity 5.55
- RAB9A (RAB9A, member RAS oncogene family): biochemical pActivity 5.65
- RORC (RAR related orphan receptor C): biochemical pActivity 5.0
- SMN1 (survival of motor neuron 1, telomeric): biochemical pActivity 4.95

Compound: PD246745
